Phenotype: chemical compound accumulation: increased (copper cation)
Species: Saccharomyces cerevisiae S288C
Database: Saccharomyces Genome Database phenotype annotations
Parent terms: is a chemical compound accumulation: increased

Genes whose perturbation gives this phenotype (2):
- QDR2 (cation transporter): null, classical genetics PMID:23106982
- CTR2 (low-affinity Cu transporter): null, classical genetics PMID:15494390
